Organism: Homo sapiens
Source: Enrichr library Elsevier Pathway Collection
Set type: genes taking part in a curated pathway
Resource: http://www.transgene.ru/disease-pathways/

Genes (17):
- CXCL8 (C-X-C motif chemokine ligand 8)
- PDPK1 (3-phosphoinositide dependent protein kinase 1)
- GNA13 (G protein subunit alpha 13)
- GNAI3 (G protein subunit alpha i3)
- GNAS (GNAS complex locus)
- GNAI1 (G protein subunit alpha i1)
- AKT1 (AKT serine/threonine kinase 1)
- IL10 (interleukin 10)
- GNA12 (G protein subunit alpha 12)
- KNG1 (kininogen 1)
- GNAQ (G protein subunit alpha q)
- GNAI2 (G protein subunit alpha i2)
- BDKRB2 (bradykinin receptor B2)
- NFKBIA (NFKB inhibitor alpha)
- BDKRB1 (bradykinin receptor B1)
- ITGAM (integrin subunit alpha M)
- IL6 (interleukin 6)

Gene list: BDKRB1/2 -> Interleukins Production
